GO term: catalase activity
Species: Arabidopsis thaliana
Database: Gene Ontology annotations
Description: Catalysis of the reaction: 2 H2O2 = O2 + 2 H2O.
Identifier: GO:0004096
Synonyms: catalase reaction
Parent terms: is a peroxidase activity
Aspect: molecular function
Evidence codes: IBA biological aspect of ancestor; IEA electronic annotation; IMP mutant phenotype; ISS sequence or structural similarity

Genes annotated directly (3):
- CAT2: enables, IMP PMID:15200641; IMP PMID:20452979; IEA; IBA
- CAT3: enables, IEA; IBA; ISS PMID:8819328
- CAT1 (catalase 1): enables, IEA; IBA; ISS PMID:9214587

Genes annotated directly: enables, IBA (5):
- ABCI4 (Cytochrome C assembly protein)
- ABCI5 (Cytochrome C assembly protein)
- AT2G07773 (cytochrome B/B6 protein)
- AtMg00910
- ccsA (cytochrome c biogenesis protein)
